Organism: Homo sapiens
Source: Enrichr library GeneSigDB
Set type: gene signatures transcribed from tables of published papers
Resource: https://pubmed.ncbi.nlm.nih.gov/22110038/

Genes (18):
RARS1, TIGD1, PPP3CB, CAV1, TSPAN8, DENND2B, THBD, KLF4, APOE, RPA1, GDF10, SERPINB1, TNFAIP2, BX072579.1, GSTT1, NDN, METAP2, NREP

Gene list: 11282888-Table2
Study: PMID:11282888
